Organism: Saccharomyces cerevisiae S288C
Source: Saccharomyces Genome Database phenotype annotations

Genes whose perturbation gives this phenotype (1):
- ICE2 (Ice2p): null, classical genetics, ER expansion, induced by ER stress (DTT), is retarded and aberrant in the null mutant, including an  PMID:34617598

Phenotype: endoplasmic reticulum morphology: abnormal (1,4-dithiothreitol)
Parent terms: is a endoplasmic reticulum morphology: abnormal
